Gene list: U4/U6 x U5 tri-snRNP complex
Species: Homo sapiens
Database: Enrichr library Jensen COMPARTMENTS
Set type: proteins located in a subcellular compartment
Resource: http://compartments.jensenlab.org/

Genes (19):
- PRPF4 (pre-mRNA splicing tri-snRNP complex factor PRPF4)
- TXNL4B (thioredoxin like 4B)
- PRPF3 (pre-mRNA processing factor 3)
- PRPF18 (pre-mRNA processing factor 18)
- NAA38 (N-alpha-acetyltransferase 38, NatC auxiliary subunit)
- SNRPD2 (small nuclear ribonucleoprotein D2 polypeptide)
- TXNL4A (thioredoxin like 4A)
- PPIH (peptidylprolyl isomerase H)
- SNRPN (small nuclear ribonucleoprotein polypeptide N)
- SART1 (spliceosome associated factor 1, recruiter of U4/U6.U5 tri-snRNP)
- LSM5 (LSM5 homolog, U6 small nuclear RNA and mRNA degradation associated)
- SNRPB (small nuclear ribonucleoprotein polypeptides B and B1)
- PRPF31 (pre-mRNA processing factor 31)
- LSM6 (LSM6 homolog, U6 small nuclear RNA and mRNA degradation associated)
- LSM3 (LSM3 homolog, U6 small nuclear RNA and mRNA degradation associated)
- SNRPE (small nuclear ribonucleoprotein polypeptide E)
- PRPF6 (pre-mRNA processing factor 6)
- SNU13 (small nuclear ribonucleoprotein 13)
- LSM2 (LSM2 homolog, U6 small nuclear RNA and mRNA degradation associated)
